SGSM2 (small G protein signaling modulator 2)
Homo sapiens, ChEA3 tissue library, muscle

Content: genes co-expressed with the factor in samples of this tissue

Co-expressed genes (300):
SH3GLB2 GRAMD4 ACAP3 MROH1 MAN2C1 PI4KA CHKB INTS3 MST1 DGCR2 MAPKBP1 NISCH CLCN7 TSC2 KIFC2 SNRNP70 ARAP1 SLC35E2B ZSWIM8 SPPL2B ADAMTS13 GIGYF1 GPR162 VPS9D1 WDR6
CRAMP1 LDB1 COQ8B ZNF316 BBS1 CPSF1 SLC25A29 SCAP APBB1 TAF1C ZNF512B ADD1 FAM193B FHIP2B SLC26A11 CABIN1 RHOT2 EHMT2 NUMA1 ZNF444 SIX5 TEPSIN LAMB2 TUBGCP6 INPP5E
CFAP410 SBF1 ABCD4 SCNN1D MTHFR CIC PI4KAP2 MTA1 WASH2P PCSK4 DMWD ZNF219 HDAC10 MIGA2 AP1G2 TMEM129 DVL2 EDC4 EXOC7 CRTC1 AKAP8L ASAP3 E4F1 ARRDC1 ZFYVE21
RECQL5 ZSCAN18 MZF1 IFT140 P4HTM EME2 PIGQ AMDHD2 MAPK8IP3 ZFTRAF1 ARMH1 LZTR1 ZNF862 SPATA20 ROR2 MEGF8 TNRC18 CACFD1 PTOV1 TMEM259 PIDD1 PGAP3 TBCD PNKP ABCA2
GABBR1 RGS11 ZCCHC24 LRRC14 JMJD7-PLA2G4B PCED1A EGLN2 PPP2R1A SGSM3 MST1P2 TYK2 GFOD3P HDAC5 ABCA7 USP20 LENG8 NRBP2 RAB11FIP3 PNMA8B SHC2 CLCN6 BTBD2 FKBP8 TECPR1 WASH6P
TRPM4 SYNGR1 FBH1 ZBTB22 CDK5RAP3 CCS POMT1 FAM219B NAA40 TAOK2 MATCAP1 ANAPC2 KRABD3 ZMIZ2 CERS4 NINL TEAD3 ZFTA STARD3 RANBP3 DOC2GP PPP1R12C TOP3B ATG4B FAM3A
KMT2B ABR SREBF2 CROCC ASXL1 KDM4B SIN3B RHOBTB2 MINK1 CIRBP DCST2 ATG2A DEF8 TBX2 BRAT1 SLC9A3 FLOT2 PHF1 ZNF446 ADCY6 MAN1C1 HDAC6 GLI4 MED16 GIT1
PLA2G6 SUGP2 STK36 LZTS2 CAPN10 SEMA4G ADGRB2 NUCB1 TMEM63B JMJD8 ZNF692 OBSL1 UPF1 SMG5 PIK3R2 ALG12 RRP7BP SMIM10L2A LLGL1 CTDSP1 SSH3 CDK9 CASKIN2 RHBDL1 SELENON
STX16-NPEPL1 MROH6 CUL9 RALGDS GAA TRIOBP ERBB2 RING1 TSPAN9 MRTFA PGGHG CRACR2B SAMD10 DLG5 DTX3 NAPRT PPP6R1 GPSM1 PITPNM2 GOLGA2P7 TAB1 REEP2 EVL SOX12 FZR1
TUBG2 WDR24 SMIM1 ORAI3 SGSH LMNTD2 RAB11B SAMD4B PLXNB1 PYGO2 PLD3 CDK10 TRMT2A ABCB8 AJM1 BAHD1 PTDSS2 PAQR6 RP11-949J7.8 ZBTB12 B3GALT4 RP11-958N24.1 SYNGAP1 KAT2A APBB3
PSKH1 ARHGEF17 FAAP100 TECPR2 PRICKLE4 MAMDC4 ANKRD13B GTF2IP4 NTN3 PRRC2A TRIM17 PI4KAP1 FLYWCH1 GTF3C1 ZNF687 AARS2 ARHGAP33 BRF1 RTEL1-TNFRSF6B DIPK1B SMIM10L2B EBF4 INTS1 IRF2BPL ABHD17A
PRRC2B ADCK5 LSS ASIC3 EXD3 PKD1 TSPOAP1 IQCE TTLL3 ARHGEF11 A4GALT FBXO44 PKN1 LRRC75B SETD1B SPNS1 OPRL1 NFATC4 CBX6 HIP1R CDIPT PALM SDK1 CTNS DCTN1
